Organism: Homo sapiens
Source: Harmonizome dataset COMPARTMENTS Text-mining Protein Localization Evidence Scores
Set type: cellular component
Association: protein-cellular component associations from automated text-mining of biomedical literature
Measurement: association by text-mining

Genes (21):
- SINHCAF (SIN3-HDAC complex associated factor)
- SUDS3 (SIN3A corepressor complex component SDS3)
- SAP18 (Sin3A associated protein 18)
- SIN3A (SIN3 transcription regulator family member A)
- SAP30 (Sin3A associated protein 30)
- HDAC9 (histone deacetylase 9)
- HDAC2 (histone deacetylase 2)
- HDAC10 (histone deacetylase 10)
- SIN3B (SIN3 transcription regulator family member B)
- ING2 (inhibitor of growth family member 2)
- MXI1 (MAX interactor 1, dimerization protein)
- ING3 (inhibitor of growth family member 3)
- HDAC1 (histone deacetylase 1)
- ING1 (inhibitor of growth family member 1)
- RBBP4 (RB binding protein 4, chromatin remodeling factor)
- E2F4 (E2F transcription factor 4)
- HDAC6 (histone deacetylase 6)
- SP1 (Sp1 transcription factor)
- SMARCA4 (SWI/SNF related BAF chromatin remodeling complex subunit ATPase 4)
- MDM2 (MDM2 proto-oncogene)
- BIRC5 (baculoviral IAP repeat containing 5)

Set: sin3 complex
A multiprotein complex that functions broadly in eukaryotic organisms as a transcriptional repressor of protein-coding genes, through the gene-specific deacetylation of histones. Amongst its subunits, the Sin3 complex contains Sin3-like proteins, and a number of core proteins that are shared with the NuRD complex (including histone deacetylases and histone binding proteins). The Sin3 complex does not directly bind DNA itself, but is targeted to specific genes through protein-protein interactions with DNA-binding proteins. (Gene Ontology, GO_0016580)
